Organism: Rattus norvegicus
Source: Rat Genome Database disease ontology annotations
Evidence codes: IEP expression pattern; ISO sequence orthology; ISS sequence or structural similarity

Genes annotated directly (101):
- Abcc9 (ATP binding cassette subfamily C member 9): ISO from ClinVar PMID:22608503
- Actb (actin, beta): ISO from ClinVar PMID:12325076
- Actl6a (actin-like 6A): ISO from ClinVar PMID:25741868
- Alg1 (ALG1, chitobiosyldiphosphodolichol beta-mannosyltransferase): ISO from ClinVar PMID:25741868
- Alms1 (ALMS1, centrosome and basal body associated protein): ISO from ClinVar PMID:17594715
- Ankrd11 (ankyrin repeat domain 11): ISO from ClinVar PMID:25741868
- Asxl3 (ASXL transcriptional regulator 3): ISO from ClinVar PMID:32581362
- Atrx (ATRX, chromatin remodeler): ISO from ClinVar PMID:23352163
- Bcl11b (BCL11 transcription factor B): ISO from ClinVar PMID:25741868
- Bhlhe41 (basic helix-loop-helix family, member e41): ISO from CTD
- Braf (B-Raf proto-oncogene, serine/threonine kinase): ISO from ClinVar PMID:17551924
- Cacna1a (calcium voltage-gated channel subunit alpha1 A): ISO from ClinVar PMID:26467025
- Cacna1e (calcium voltage-gated channel subunit alpha1 E): ISO from ClinVar PMID:30343943
- Cacna1i (calcium voltage-gated channel subunit alpha1 I): ISO from ClinVar PMID:25741868
- Camk2a (calcium/calmodulin-dependent protein kinase II alpha): ISO from ClinVar PMID:25741868
- Ccdc88c (coiled-coil and HOOK domain protein 88C): ISO from ClinVar PMID:25741868
- Cdk13 (cyclin-dependent kinase 13): ISO from ClinVar PMID:25741868
- Chrna4 (cholinergic receptor nicotinic alpha 4 subunit): ISO from CTD PMID:16339034
- Chrnb2 (cholinergic receptor nicotinic beta 2 subunit): ISO from CTD PMID:12228730; ISO from ClinVar PMID:28492532
- Clcn4 (Cl-/H+ antiporter 4): ISO from ClinVar PMID:25741868
- Clock (clock circadian regulator): ISS from MouseDO
- Cpap (centrosome assembly and centriole elongation protein): ISO from ClinVar PMID:15793586
- Cplane1 (ciliogenesis and planar polarity effector complex subunit 1): ISO from ClinVar PMID:25741868
- Cpt2 (carnitine palmitoyltransferase 2): ISO from ClinVar PMID:12673791
- Ctnnb1 (catenin beta 1): ISO from ClinVar PMID:25741868
- Cul4b (cullin 4B): ISO from ClinVar PMID:25741868
- Cyfip2 (cytoplasmic FMR1 interacting protein 2): ISO from ClinVar PMID:21107423
- Deaf1 (DEAF1 transcription factor): ISO from ClinVar PMID:25741868
- Dhx30 (DExH-box helicase 30): ISO from ClinVar PMID:28327206
- Dpagt1 (dolichyl-phosphate N-acetylglucosaminephosphotransferase 1): ISO from ClinVar PMID:22742743
- Dpf2 (double PHD fingers 2): ISO from ClinVar PMID:25741868
- Dync1h1 (dynein cytoplasmic 1 heavy chain 1): ISO from ClinVar PMID:28492532
- Dync2i1 (dynein 2 intermediate chain 1): ISO from ClinVar PMID:25741868
- Dyrk1a (dual specificity tyrosine phosphorylation regulated kinase 1A): ISO from ClinVar PMID:17576681
- Eif2b5 (eukaryotic translation initiation factor 2B subunit epsilon): ISO from ClinVar PMID:12707859
- Foxg1 (forkhead box G1): ISO from ClinVar PMID:19578037
- Foxp1 (forkhead box P1): ISO from ClinVar PMID:25741868
- Fus (Fus RNA binding protein): ISO from ClinVar PMID:19251627
- Gabrb3 (gamma-aminobutyric acid type A receptor subunit beta 3): ISO from ClinVar PMID:23934111
- Gck (glucokinase): ISO from ClinVar PMID:19790256
- Gfap (glial fibrillary acidic protein): ISO from ClinVar PMID:11138011
- Ghrh (growth hormone releasing hormone): IEP PMID:16859658
- Ghrhr (growth hormone releasing hormone receptor): IEP PMID:12161265
- Gls (glutaminase): ISO from ClinVar PMID:25741868
- Gnb2 (G protein subunit beta 2): ISO from ClinVar PMID:25741868
- Grin2b (glutamate ionotropic receptor NMDA type subunit 2B): ISO from ClinVar PMID:25741868
- Grin2d (glutamate ionotropic receptor NMDA type subunit 2D): ISO from ClinVar PMID:25741868
- Htr7 (5-hydroxytryptamine receptor 7): ISO from CTD PMID:21859099
- Il1b (interleukin 1 beta): ISO from CTD PMID:17520785
- Kcna3 (potassium voltage-gated channel subfamily A member 3): ISO from ClinVar PMID:25741868
- Kcnma1 (potassium calcium-activated channel subfamily M alpha 1): ISO from ClinVar PMID:25741868
- Kdm5c (lysine demethylase 5C): ISO from ClinVar PMID:25741868
- Kif4a (kinesin family member 4A): ISO from ClinVar PMID:25741868
- Lmbrd2 (LMBR1 domain containing 2): ISO from ClinVar PMID:25741868
- Mast3 (microtubule associated serine/threonine kinase 3): ISO from ClinVar PMID:25741868
- Mbd5 (methyl-CpG binding domain protein 5): ISO from ClinVar PMID:25741868
- Mecp2 (methyl CpG binding protein 2): ISO from ClinVar PMID:11007980
- Med12 (mediator complex subunit 12): ISO from ClinVar PMID:25741868
- Med13l (mediator complex subunit 13L): ISO from ClinVar PMID:25741868
- Mks1 (MKS transition zone complex subunit 1): ISO from ClinVar PMID:16415886
- Mpo (myeloperoxidase): ISO from ClinVar PMID:15108282
- Mtfmt (mitochondrial methionyl-tRNA formyltransferase): ISO from ClinVar PMID:21907147
- Myt1l (myelin transcription factor 1-like): ISO from ClinVar PMID:25741868
- Naa10 (N(alpha)-acetyltransferase 10, NatA catalytic subunit): ISO from ClinVar PMID:25741868
- Naglu (N-acetyl-alpha-glucosaminidase): ISO from ClinVar PMID:16151907
- Nalcn (sodium leak channel, non-selective): ISO from ClinVar PMID:25683120
- Nexmif (neurite extension and migration factor): ISO from ClinVar PMID:25741868
- Pah (phenylalanine hydroxylase): ISO from ClinVar PMID:10479481
- Pign (phosphatidylinositol glycan anchor biosynthesis, class N): ISO from ClinVar PMID:24253414
- Pigq (phosphatidylinositol glycan anchor biosynthesis, class Q): ISO from ClinVar PMID:16199547
- Pik3ca (phosphatidylinositol-4,5-bisphosphate 3-kinase, catalytic subunit alpha): ISO from ClinVar PMID:15930273
- Pla2g6 (phospholipase A2 group VI): ISO from ClinVar PMID:19138334
- Pnpla6 (patatin like domain 6, lysophospholipase): ISO from ClinVar PMID:25741868
- Pole (DNA polymerase epsilon, catalytic subunit): ISO from ClinVar PMID:28492532
- Pomc (proopiomelanocortin): ISO from CTD PMID:18464280
- Ppp2r5d (protein phosphatase 2, regulatory subunit B', delta): ISO from ClinVar PMID:25741868
- Ppt1 (palmitoyl-protein thioesterase 1): ISO from ClinVar PMID:10191107
- Rab5c (RAB5C, member RAS oncogene family): ISO from ClinVar PMID:25741868
- Rad21 (RAD21 cohesin complex component): ISO from ClinVar PMID:25741868
- Rai1 (retinoic acid induced 1): ISO from ClinVar PMID:25741868
- Rit1 (Ras-like without CAAX 1): ISO from ClinVar PMID:25741868
- Rnaseh2b (ribonuclease H2, subunit B): ISO from ClinVar PMID:16845400
- Rps6ka3 (ribosomal protein S6 kinase A3): ISO from ClinVar PMID:25741868
- Rtn4ip1 (reticulon 4 interacting protein 1): ISO from ClinVar PMID:28492532
- Samd9l (sterile alpha motif domain containing 9 like): ISO from ClinVar PMID:25741868
- Scn2a (sodium voltage-gated channel alpha subunit 2): ISO from ClinVar PMID:23708187
- Scn3a (sodium voltage-gated channel alpha subunit 3): ISO from ClinVar PMID:25741868
- Scn8a (sodium voltage-gated channel alpha subunit 8): ISO from ClinVar PMID:25741868
- Slc6a3 (solute carrier family 6 member 3): ISO from CTD PMID:24403155
- Slc9a6 (solute carrier family 9 member A6): ISO from ClinVar PMID:25741868
- Smpd4 (sphingomyelin phosphodiesterase 4): ISO from ClinVar PMID:25741868
- Srgap3 (SLIT-ROBO Rho GTPase activating protein 3): ISO from ClinVar PMID:25741868
- Stxbp1 (syntaxin binding protein 1): ISO from ClinVar PMID:23708187
- Szt2 (SZT2 subunit of KICSTOR complex): ISO from ClinVar PMID:25741868
- Tardbp (TAR DNA binding protein): ISO from ClinVar PMID:18309045
- Trio (trio Rho guanine nucleotide exchange factor): ISO from ClinVar PMID:25741868
- Tusc3 (tumor suppressor candidate 3): ISO from ClinVar PMID:28492532
- Ugp2 (UDP-glucose pyrophosphorylase 2): ISO from ClinVar PMID:25741868
- Ush2a (usherin): ISO from ClinVar PMID:10729113
- Wac (WW domain containing adaptor with coiled-coil): ISO from ClinVar PMID:25741868
- Wdr45 (WD repeat domain 45): ISO from ClinVar PMID:23176820

Genes annotated directly: ISO from ClinVar (12):
Abca4 Adnp Brpf1 Champ1 Chd7 Csnk2a1 Ctcf Ctnnd2 Samd9 Slc17a5 Spast Zbtb20

Further genes annotated to more specific terms (283):
Aanat, Abcb1a, Abcb1b, Ace, Adar, Adipoq, Adora1, Adora2a, Adrb1, Aff3, Afg2b, Ago2, Agtpbp1, Alx4, Ank3, Apoe, App, Arhgef9, Arid1a, Arid1b, Armc9, Arv1, Arvcf, Aspm, Asxl2,
Atn1, Atxn3, Bace1, Baz2b, Bche, Bdnf, Bhlhe40, Bicd2, Bmp7, Brsk2, Brwd3, Btbd9, Camk2b, Camk2d, Camta1, Cbs, Ccl2, Ccl5, Cd40lg, Chd2, Chd4, Chd8, Chkb, Chrna2, Chrna3,
Cnp, Col2a1, Col4a1, Col6a1, Cox20, Cp, Cpt1b, Crebbp, Crh, Crp, Cry1, Csnk1d, Cst3, Ctla4, Ctsa, Ctsh, Ctsk, Ctss, Cttn, Cxcl6, Cyba, Cyp27a1, Cysltr1, Cysltr2, Ddc,
Ddx3x, Dennd5b, Dlat, Dnmt1, Drd1, Drd3, Dscam, Edn1, Edn3, Ednra, Eef2, Ehmt1, Eif2s3, Eif3g, Eif5a, Eln, F11, Fgfr3, Flvcr1, Gabrr3, Gata4, Gc, Gch1, Gdnf, Ghrl,
Ghsr, Gjb4, Gli2, Gnas, Gnptab, Grin2a, Gsr, Gtf2i, Hbb-b1, Hcrt, Hcrtr2, Hecw2, Hgsnat, Hmox1, Hnf1a, Hnmt, Hp, Htr2a, Htr2c, Icam1, Ids, Il10, Il18, Il1rl1, Il33,
Il6, Il6r, Ino80, Ins2, Itpr1, Jph3, Kat5, Kcna1, Kcnq3, Kdm5b, Kif5b, Kif7, Kmt2a, Kmt2c, Las1l, Lbx1, Ldlr, Lep, Lepr, Lgi1, Lins1, Lmx1b, Ltc4s, Magel2, Map2k4,
Map4, Mapt, Megf10, Meis1, Mettl23, Mical1, Mir146a, Mir223, Mmp9, Mog, mt-Nd5, Mtor, Muc1, Myo1h, Myorg, Nampt, Nav3, Nefl, Nf1, Nfil3, Ngb, Ngf, Nos2, Nos3, Notch2,
Npc1, Npsr1, Npy, Nr3c1, Nrg1, Nrgn, Nrp2, Nsd1, Ntrk1, Nubpl, Pdgfb, Penk, Per2, Per3, Phip, Phox2b, Pla2g7, Plxnd1, Poc1a, Polr3a, Ppargc1a, Ppp2r5c, Prnp, Prr12, Psat1,
Ptch1, Ptgs1, Ptgs2, Ptprd, Ptx3, Puf60, Pura, Qars1, Qrich1, Rela, Reln, Ret, Rft1, Rhobtb2, Rorc, RT1-Ba, RT1-Bb, RT1-Db1, RT1-Hb-ps1, Rusc2, S100b, Satb2, Sbds, Scn10a, Scn5a,
Sdhd, Selenon, Serpine1, Sftpb, Shank3, Slc11a2, Slc12a2, Slc25a42, Slc2a10, Slc30a9, Slc35a2, Slc6a4, Slc9a3, Smc1a, Socs2, Spop, Sptlc1, Srcap, Stat1, Stx1b, Surf1, Tac1, Tacr1, Tbcd, Tbp,
Tbx1, Tf, Tgfb2, Timeless, Tlx3, Tmem208, Tnf, Tnfrsf1a, Tph2, Tra2b, Trappc4, Trh, Trrap, Tsc2, Ttn, Tubb2a, Tubb4a, Unc80, Utp20, Vars2, Vcp, Vdr, Vps13d, Wdr20, Wdr26,
Wdr44, Wnk3, Ypel3, Zbtb18, Zbtb47, Zfp292, Zfx, Zswim6

Disease: sleep disorder
A disease of mental health that involves disruption of sleep patterns.
Identifier: DOID:535
Synonyms: long sleeper syndrome; non-organic sleep disorder; sleep disorders; Sleep Related Neurogenic Tachypnea; Sleep Wake Disorder; sleep wake disorders
Parent terms: is a disease of mental health; is a Neurologic Manifestations
Child terms with annotated genes: advanced sleep phase syndrome (9); familial temporal lobe epilepsy 1 (4); bruxism (17); NEURODEVELOPMENTAL DISORDER WITH DYSMORPHIC FACIES, SLEEP DISTURBANCE, AND BRAIN ABNORMALITIES (1); Dyssomnias (297); Parasomnias (25); Short Sleep (3)
